Organism: Homo sapiens
Source: MSigDB 2026.2.Hs, WikiPathways

Members (17):
- APC (APC regulator of Wnt signaling pathway)
- AXIN1 (axin 1)
- CSNK1A1 (casein kinase 1 alpha 1)
- CTNNB1 (catenin beta 1)
- DKK3 (dickkopf Wnt signaling pathway inhibitor 3)
- DVL2 (dishevelled segment polarity protein 2)
- FZD1 (frizzled class receptor 1)
- FZD7 (frizzled class receptor 7)
- FZD8 (frizzled class receptor 8)
- GSK3B (glycogen synthase kinase 3 beta)
- LEF1 (lymphoid enhancer binding factor 1)
- LRP1 (LDL receptor related protein 1)
- MBOAT1 (membrane bound glycerophospholipid O-acyltransferase 1)
- SFRP4 (secreted frizzled related protein 4)
- TCF4 (transcription factor 4)
- TNKS (tankyrase)
- WNT1 (Wnt family member 1)

Gene set: WP_REGULATION_OF_WNT_B_CATENIN_SIGNALING_BY_SMALL_MOLECULE_COMPOUNDS
Regulation of Wnt B catenin signaling by small molecule compounds
Exact source: WP3664
